# osteoclast proliferation (GO:0002158)

Organism: Homo sapiens
Source: miEAA, GO Annotations indirect mature

microRNAs (4):
hsa-miR-335-5p, hsa-miR-98-5p, hsa-miR-16-5p, hsa-miR-30a-5p
